Gene group: Myogenic regulatory family (MYF)
Species: Homo sapiens
Database: HGNC gene groups
Description: References: PMID:8529839.
Identifier: HGNC group 1609

Members (4):
MYF5, MYF6, MYOD1, MYOG
